negative regulation of hydrogen peroxide-mediated programmed cell death
Rattus norvegicus, Gene Ontology annotations

Any process that stops, prevents or reduces the frequency, rate or extent of hydrogen peroxide-mediated programmed cell death.

Identifier: GO:1901299
Synonyms: down regulation of hydrogen peroxide-mediated programmed cell death; down-regulation of hydrogen peroxide-mediated programmed cell death; downregulation of hydrogen peroxide-mediated programmed cell death
Parent terms: is a negative regulation of programmed cell death; is a regulation of hydrogen peroxide-mediated programmed cell death
Regulates: negatively regulates hydrogen peroxide-mediated programmed cell death
Child terms with annotated genes: negative regulation of intrinsic apoptotic signaling pathway in response to hydrogen peroxide (8)
Aspect: biological process
Evidence codes: IDA direct assay; IMP mutant phenotype; ISO sequence orthology

Genes annotated directly (9):
- Ddr2 (discoidin domain receptor tyrosine kinase 2): involved in, IMP PMID:32412792
- Glrx (glutaredoxin): involved in, IMP PMID:19938943
- Hgf (hepatocyte growth factor): involved in, ISO
- Hk3 (hexokinase 3): involved in, IDA PMID:21072205
- Met (MET proto-oncogene, receptor tyrosine kinase): involved in, ISO
- Mir132 (microRNA 132): involved in, IMP PMID:23585551
- Mir21 (microRNA 21): involved in, IMP PMID:19336275; IDA (occurs in cardiac muscle cell; occurs in neonate stage) PMID:24237305
- Mir212 (microRNA 212): involved in, IMP PMID:23585551
- Mirlet7b (microRNA let-7b): involved in, ISO

Further genes annotated to more specific terms (8):
- Akt1 (AKT serine/threonine kinase 1)
- Ca3 (carbonic anhydrase 3)
- Hsph1 (heat shock protein family H (Hsp110) member 1)
- Mir133a1 (microRNA 133a-1)
- Park7 (Parkinsonism associated deglycase)
- Pink1 (PTEN induced kinase 1)
- Rack1 (receptor for activated C kinase 1)
- Trap1 (TNF receptor-associated protein 1)
